regulation of cell growth
Arabidopsis thaliana, Gene Ontology annotations

Any process that modulates the frequency, rate, extent or direction of cell growth.

Identifier: GO:0001558
Parent terms: is a regulation of growth; is a regulation of cellular component organization
Regulates: regulates cell growth
Child terms with annotated genes: regulation of cell growth by extracellular stimulus (2); positive regulation of cell growth (23); negative regulation of cell growth (13); regulation of unidimensional cell growth (86); regulation of extent of cell growth (1); regulation of rate of cell growth (1); regulation of root hair elongation (3)
Aspect: biological process
Evidence codes: IBA biological aspect of ancestor; IEA electronic annotation; IGI genetic interaction; IMP mutant phenotype

Genes annotated directly (12):
- AT5G42350 (Galactose oxidase/kelch repeat superfamily protein): acts upstream of or within, IMP PMID:23475998
- ATG2: involved in, IMP PMID:17024182; IEA
- BAT1: involved in, IMP PMID:23071642; IMP PMID:23204503
- CKL6 (casein kinase I-like 6): involved in, IMP PMID:18945931
- CYCB1;1 (CYCLIN B1;1): acts upstream of or within, IMP PMID:16123132
- DEK1 (calpain-type cysteine protease family): involved in, IMP PMID:18952779
- ER: acts upstream of or within, IMP PMID:16007076 | involved in, IGI PMID:16126863; IBA
- ORS1 (ORGAN SIZE-like protein): acts upstream of or within, IMP PMID:21457262
- RAB6A (Ras-related small GTP-binding family protein): acts upstream of or within, IMP PMID:29975455
- RBR1 (retinoblastoma-related 1): acts upstream of or within, IMP PMID:16377572 | involved in, IMP PMID:20525851
- SIK1 (Protein kinase superfamily protein): acts upstream of or within, IMP PMID:26685188
- TCTP (translationally controlled tumor protein): acts upstream of or within, IMP PMID:19060111

Further genes annotated to more specific terms (114):
- MYB101 (myb domain protein 101)
- TAP46 (2A phosphatase associated protein of 46 kD)
- AT2G28625 (uncharacterized protein)
- LNG2 (longifolia2)
- CGR3 (uncharacterized protein)
- ABCB13 (P-glycoprotein 13)
- DWA3 (Transducin/WD40 repeat-like superfamily protein)
- VPS45 (vacuolar protein sorting 45)
- ABCB19 (ATP binding cassette subfamily B19)
- CPK34 (calcium-dependent protein kinase 34)
- PRK2A (Leucine-rich repeat protein kinase family protein)
- ROPGEF12 (RHO guanyl-nucleotide exchange factor 12)
- PLA2-BETA (phospholipase A2-beta)
- SPI (BEACH-DOMAIN HOMOLOG A1)
- LLG2 (LORELEI-LIKE-GPI ANCHORED PROTEIN 2)
- AT1G33610 (Leucine-rich repeat (LRR) family protein)
- PRF3 (profilin)
- BIN4 (double-stranded DNA binding protein)
- AT2G21480 (Malectin/receptor-like protein kinase family protein)
- PME3 (pectin methylesterase 3)
- AT2G18010 (SAUR-like auxin-responsive protein family)
- AT4G31250 (Leucine-rich repeat protein kinase family protein)
- DDF1 (Integrase-type DNA-binding superfamily protein)
- PRK5 (Leucine-rich repeat protein kinase family protein)
- EXO70C2 (exocyst subunit exo70 family protein C2)
- CRY1 (cryptochrome 1)
- CPK24 (calcium-dependent protein kinase 24)
- RAPTOR2 (regulatory-associated protein of TOR 2 (RAPTOR2))
- AGL65 (AGAMOUS-like 65)
- AT5G03220 (Mediator complex, subunit Med7)
- CDPK2 (calcium-dependent protein kinase 2)
- PRK4 (Leucine-rich repeat protein kinase family protein)
- EXO70C1 (exocyst subunit exo70 family protein C1)
- ROPGEF1 (rho guanyl-nucleotide exchange factor 1)
- SAL1 (SAL1 phosphatase-like protein)
- LUG (transcriptional corepressor LEUNIG)
- AT5G44585 (uncharacterized protein)
- AT1G79620 (Leucine-rich repeat protein kinase family protein)
- SAUR19 (SAUR-like auxin-responsive protein family)
- DGL (alpha/beta-Hydrolases superfamily protein)
- AGL94 (AGAMOUS-like 94)
- AT4G39110 (Malectin/receptor-like protein kinase family protein)
- NAC032 (NAC domain containing protein 32)
- TWD1 (FKBP-type peptidyl-prolyl cis-trans isomerase family protein)
- RALFL19 (ralf-like 19)
- MYB97 (myb domain protein 97)
- FER (Malectin/receptor-like protein kinase family protein)
- PRK3 (Leucine-rich repeat protein kinase family protein)
- AT3G23090 (TPX2 (targeting protein for Xklp2) protein family)
- TOR (target of rapamycin)
- AT2G41225 (uncharacterized protein)
- AT2G41800 (imidazolonepropionase (Protein of unknown function, DUF642))
- TFIIB (transcription factor IIB)
- GTL1 (GT-2-like 1)
- sks13 (SKU5 similar 13)
- AT5G47390 (myb-like transcription factor family protein)
- PFS2 (Homeodomain-like superfamily protein)
- AT1G47485 (carboxy-terminally encoded peptide protein)
- MYB120 (myb domain protein 120)
- HB16 (homeobox protein 16)
- MAPKKK20 (mitogen-activated protein kinase kinase kinase 20)
- AT5G08390 (Transducin/WD40 repeat-like superfamily protein)
- CPK17 (calcium-dependent protein kinase 17)
- AT2G42080 (Chaperone DnaJ-domain superfamily protein)
- AT5G56040 (Leucine-rich receptor-like protein kinase family protein)
- AT3G23860 (GTP-binding protein-like protein)
- NRAMP2 (NRAMP metal ion transporter 2)
- AGL104 (AGAMOUS-like 104)
- SUR1 (Tyrosine transaminase family protein)
- LNG1 (longifolia1)
- AT3G18360 (VQ motif-containing protein)
- AGL66 (AGAMOUS-like 66)
- AT3G15380 (Plasma-membrane choline transporter family protein)
- TRM5 (zinc finger CCCH domain protein)
- OFP1 (ovate family protein 1)
- AT5G23430 (Transducin/WD40 repeat-like superfamily protein)
- GRP5 (glycine-rich protein 5)
- AT1G60420 (DC1 domain-containing protein)
- AT2G25790 (Leucine-rich receptor-like protein kinase family protein)
- MSBP1 (membrane steroid binding protein 1)
- CLE45 (CLAVATA3/ESR-RELATED 45)
- TTL
- RAPTOR1 (Regulatory-associated protein of TOR 1)
- TRM3 (LONGIFOLIA protein)
- MPK6 (MAP kinase 6)
- CHR11 (chromatin-remodeling protein 11)
- RALF1 (rapid alkalinization factor 1)
- SAUR28 (SAUR-like auxin-responsive protein family)
- AT5G03500 (Mediator complex, subunit Med7)
- ROPGEF9 (RHO guanyl-nucleotide exchange factor 9)
- MKK5 (MAP kinase kinase 5)
- GSL10 (glucan synthase-like 10)
- AGL30 (AGAMOUS-like 30)
- GOA (GORDITA)
- AT3G49720 (uncharacterized protein)
- ARL (ARGOS-like protein)
- IBR5 (indole-3-butyric acid response 5)
- PCAP1 (plasma-membrane associated cation-binding protein 1)
- TRM4 (LONGIFOLIA protein)
- SAB (HYPERSENSITIVE TO PI STARVATION 4)
- AT1G72290 (Kunitz family trypsin and protease inhibitor protein)
- ROPGEF14 (RHO guanyl-nucleotide exchange factor 14)
- AGL67 (AGAMOUS-like 67)
- MAPKKK7 (mitogen-activated protein kinase kinase kinase 7)
- LLG3 (LORELEI-LIKE-GPI ANCHORED PROTEIN 3)
- AT1G66810 (Zinc finger C-x8-C-x5-C-x3-H type family protein)
- ABCB1 (ATP binding cassette subfamily B1)
- AT4G17810 (C2H2 and C2HC zinc fingers superfamily protein)
- RALFL4 (ralf-like 4)
- AGD5 (ARF-GAP domain 5)
- CALS5 (callose synthase 5)
- ARGOS (auxin-regulated gene involved in organ size)
- AT1G11160 (Transducin/WD40 repeat-like superfamily protein)
- RABA4D (RAB GTPase homolog A4D)
